Organism: Caenorhabditis elegans
Source: Alliance of Genome Resources disease annotations
Evidence codes: IEA electronic annotation

Associated genes (40):
- adm-2 (Disintegrin and metalloproteinase domain-containing protein adm-2): implicated via orthology, IEA based on ADAM28 (Hsa)
- air-2 (Aurora/IPL1-related protein kinase 2): marker via orthology, IEA based on AURKA (Hsa)
- akt-1 (Serine/threonine-protein kinase akt-1): implicated via orthology, IEA based on AKT1 (Hsa)
- akt-2 (Serine/threonine-protein kinase akt-2): implicated via orthology, IEA based on AKT1 (Hsa)
- arx-4 (putative actin-related protein 2/3 complex subunit 2): marker via orthology, IEA based on ARPC2 (Hsa)
- cav-1 (Caveolin;Caveolin-1): implicated via orthology, IEA based on CAV1 (Hsa)
- cav-2 (Caveolin-2): implicated via orthology, IEA based on CAV1 (Hsa)
- ced-2 (Cell death abnormality protein 2;SH3 domain-containing protein): marker via orthology, IEA based on CRKL (Hsa)
- cyd-1 (G1/S-specific cyclin-D): marker via orthology, IEA based on CCND3 (Hsa)
- dlg-1 (Disks large homolog 1): implicated via orthology, IEA based on DLG1 (Hsa)
- exc-5 (DH domain-containing protein): marker via orthology, IEA based on FGD1 (Hsa)
- F10E7.11 (ELM2 domain-containing protein): marker via orthology, IEA based on MIER3 (Hsa)
- F11E6.8 (Protein kinase domain-containing protein;Serine-threonine/tyrosine-protein kinase catalytic domain-containing protein): marker via orthology, IEA based on MET (Hsa)
- F59F5.3 (Protein kinase domain-containing protein): marker via orthology, IEA based on KIT (Hsa)
- hif-1 (Hypoxia-inducible factor 1;PAS domain-containing protein): marker via orthology, IEA based on HIF1A (Hsa)
- hmp-2 (Armadillo/beta-catenin-like repeat protein;Beta-catenin-like protein hmp-2): marker via orthology, IEA based on JUP (Hsa)
- kin-20 (Casein kinase I isoform delta): implicated via orthology, IEA based on CSNK1E (Hsa)
- mes-2 (Histone-lysine N-methyltransferase mes-2): marker via orthology, IEA based on EZH2 (Hsa)
- mkk-4 (MAP kinase kinase mkk-4): marker via orthology, IEA based on MAP2K4 (Hsa)
- nex-3 (Annexin): marker via orthology, IEA based on ANXA1 (Hsa)
- pcn-1 (Proliferating cell nuclear antigen): marker via orthology, IEA based on PCNA (Hsa)
- pgp-1 (Multidrug resistance protein pgp-1): implicated via orthology, IEA based on ABCB1 (Hsa)
- pgp-12 (P-GlycoProtein related): implicated via orthology, IEA based on ABCB1 (Hsa)
- pgp-14 (P-glycoprotein 14): implicated via orthology, IEA based on ABCB1 (Hsa)
- pgp-2 (ABC-type xenobiotic transporter): implicated via orthology, IEA based on ABCB1 (Hsa)
- pgp-3 (Multidrug resistance protein pgp-3): implicated via orthology, IEA based on ABCB1 (Hsa)
- pgp-4 (P-GlycoProtein related): implicated via orthology, IEA based on ABCB1 (Hsa)
- pgp-5 (P-GlycoProtein related): implicated via orthology, IEA based on ABCB1 (Hsa)
- pgp-6 (P-GlycoProtein related): implicated via orthology, IEA based on ABCB1 (Hsa)
- pgp-7 (P-GlycoProtein related): implicated via orthology, IEA based on ABCB1 (Hsa)
- pgp-8 (P-GlycoProtein related): implicated via orthology, IEA based on ABCB1 (Hsa)
- pgp-9 (P-GlycoProtein related): implicated via orthology, IEA based on ABCB1 (Hsa)
- pkc-3 (Protein kinase C-like 3): marker via orthology, IEA based on PRKCI (Hsa)
- rad-50 (DNA repair protein rad-50;Zinc-hook domain-containing protein): marker via orthology, IEA based on RAD50 (Hsa)
- rnt-1 (Runt-related transcription factor rnt-1): implicated via orthology, IEA based on RUNX3 (Hsa)
- sek-6 (mitogen-activated protein kinase kinase): marker via orthology, IEA based on MAP2K4 (Hsa)
- ubr-5 (E3 ubiquitin-protein ligase UBR5): implicated via orthology, IEA based on UBR5 (Hsa)
- ZK154.4 (uncharacterized protein): marker via orthology, IEA based on EBAG9 (Hsa)
- zmp-5 (Peptidase metallopeptidase domain-containing protein): marker via orthology, IEA based on MMP13 (Hsa)
- zmp-6 (Peptidase metallopeptidase domain-containing protein): marker via orthology, IEA based on MMP13 (Hsa)

Disease: invasive ductal carcinoma
A breast ductal carcinoma that is characterized by infiltration into the fibrous or fatty tissue of the breast outside of the duct where it originated.
Identifier: DOID:3008
Synonyms: ductal adenocarcinoma; infiltrating ductal carcinoma of breast; infiltrating duct carcinoma; infiltrating duct carcinoma of breast; infiltrating duct carcinomas; invasive breast ductal carcinoma
Parent terms: is a breast ductal carcinoma
